# positive regulation of viral process

Organism: Homo sapiens
Source: miEAA, miRPathDB GO Biological process mature

microRNAs (18):
hsa-miR-16-5p hsa-miR-195-5p hsa-miR-26a-5p hsa-miR-199a-5p hsa-miR-34a-5p hsa-miR-1-3p hsa-miR-193b-3p hsa-miR-1297 hsa-miR-429 hsa-miR-139-5p hsa-miR-149-5p hsa-miR-615-3p hsa-miR-22-3p hsa-let-7b-5p hsa-miR-877-5p hsa-miR-4465 hsa-miR-133b hsa-miR-15a-5p
